transmembrane transport
Rattus norvegicus, Gene Ontology annotations

The process in which a solute is transported across a lipid bilayer, from one side of a membrane to the other.

Identifier: GO:0055085
Synonyms: membrane transport
Parent terms: is a transport; is a cellular process
Child terms with annotated genes: sulfite transmembrane transport (4); amino acid transmembrane transport (109); xenobiotic transmembrane transport (14); nitrate transmembrane transport (3); nucleotide-sugar transmembrane transport (14); polyol transmembrane transport (10); carbohydrate transmembrane transport (56); monoatomic ion transmembrane transport (813); vacuolar transmembrane transport (13); carbon dioxide transmembrane transport (5); sterol transmembrane transport (1); phosphate ion transmembrane transport (13); borate transmembrane transport (1); vitamin transmembrane transport (22); oligopeptide transmembrane transport (15); RNA import into mitochondrion (5); alkanesulfonate transmembrane transport (8); sodium-dependent organic anion transport (1); sodium-independent organic anion transport (22); azole transmembrane transport (15); xenobiotic export from cell (13); cytosol to endoplasmic reticulum transport (5); sodium-dependent organic cation transport (1); protein transmembrane transport (74); urea transmembrane transport (11); ammonium transmembrane transport (10); methylammonium transmembrane transport (2); purine-containing compound transmembrane transport (41); pyrimidine-containing compound transmembrane transport (18); hydrogen peroxide transmembrane transport (4); plasma membrane selenite transport (1); import across plasma membrane (193); export across plasma membrane (65); cytosol to Golgi apparatus transport (4); nucleoside transmembrane transport (10); nucleotide transmembrane transport (30); arsenate ion transmembrane transport (1); S-adenosyl-L-methionine transmembrane transport (1); polyamine transmembrane transport (10); sulfate transmembrane transport (17); carnitine transmembrane transport (9); O-acyl-L-carnitine transmembrane transport (3); carboxylic acid transmembrane transport (151); mitochondrial transmembrane transport (48)
Aspect: biological process
Further genes annotated only to more specific terms: 709
Evidence codes: IBA biological aspect of ancestor; IDA direct assay; IEA electronic annotation; IEP expression pattern; IGI genetic interaction; IMP mutant phenotype; ISO sequence orthology; ISS sequence or structural similarity; NAS non-traceable author statement

Genes annotated directly (35):
- Abca2 (ATP binding cassette subfamily A member 2): involved in, NAS PMID:10970803; IEA
- Abcb11 (ATP binding cassette subfamily B member 11): involved in, IDA PMID:15901796; IEA; IBA
- Abcb1a (ATP binding cassette subfamily B member 1A): involved in, IDA PMID:16545584; IEA
- Abcb5 (ATP binding cassette subfamily B member 5): involved in, IEA; IBA; ISO
- Abcc1 (ATP binding cassette subfamily C member 1): involved in, IDA PMID:12423064; IMP PMID:17854063; IEA
- Abcc2 (ATP binding cassette subfamily C member 2): involved in, IMP PMID:19525466; IEA; IBA
- Abcc3 (ATP binding cassette subfamily C member 3): involved in, IMP PMID:12909565; IEA; IBA
- Abcc9 (ATP binding cassette subfamily C member 9): involved in, IGI with Kcnj11 (has input rubidium(1+)) PMID:28842488; IEA
- Abcg2 (ATP binding cassette subfamily G member 2): acts upstream of or within, ISO | involved in, IDA (has input mitoxantrone; part of xenobiotic transport across blood-brain barrier) PMID:15773906; IMP PMID:16809480; IMP PMID:19105722; ISS; 1 more
- Asic1 (acid sensing ion channel subunit 1): acts upstream of or within, IDA PMID:11448963
- Atp1a1 (ATPase Na+/K+ transporting subunit alpha 1): involved in, IDA PMID:18075585; ISO
- Gja1 (gap junction protein, alpha 1): involved in, IDA PMID:15284189; IDA PMID:24503060
- Kcnj11 (potassium inwardly-rectifying channel, subfamily J, member 11): involved in, IGI with UniProtKB:A0A1S4NYG1, UniProtKB:A0A1U7R319 (has input rubidium(1+)) PMID:28842488; IGI with Abcc9 (has input rubidium(1+)) PMID:28842488
- Kcnj8 (potassium inwardly-rectifying channel, subfamily J, member 8): involved in, IGI with UniProtKB:A0A1S4NYG1, UniProtKB:A0A1U7R319 (has input rubidium(1+)) PMID:28842488; IGI with Abcc9 (has input rubidium(1+)) PMID:28842488
- P2rx3 (purinergic receptor P2X 3): involved in, ISS; ISO
- Rhag (Rh-associated glycoprotein): involved in, ISS; ISO
- Slc19a1 (solute carrier family 19 member 1): involved in, IMP (has input methyltetrahydrofolate; has target end location retinal blood vessel endothelial cell; has target start location external side of plasma membrane; has target end location cytoplasmic side of plasma membrane) PMID:18762716
- Slc22a1 (solute carrier family 22 member 1): involved in, IDA PMID:10864577; IDA PMID:11408531; IDA PMID:12395288; IDA PMID:18361503; 5 more
- Slc22a16 (solute carrier family 22 member 16): acts upstream of or within, ISO | involved in, IEA; ISO
- Slc22a19 (solute carrier family 22, member 19): acts upstream of or within, ISO | involved in, IEA; IBA
- Slc22a2 (solute carrier family 22 member 2): acts upstream of or within, ISO | involved in, IDA PMID:18361503; IDA PMID:19211691; IMP (has target start location external side of plasma membrane; has target end location cytoplasmic side of plasma membrane; occurs in brain microvascular endothelial cell; has input 1-methyl-4-phenyl-1,2,3,6-tetrahydropyridine; part of cellular detoxification) PMID:20477935; IDA (has target start location external side of plasma membrane; has target end location cytoplasmic side of plasma membrane; has input N-methyl-4-phenylpyridinium; part of xenobiotic transport; part of cellular detoxification) PMID:20924140; 3 more
- Slc22a3 (solute carrier family 22 member 3): acts upstream of or within, ISO | involved in, IDA PMID:12411423; IDA (has target start location external side of plasma membrane; has target end location cytoplasmic side of plasma membrane; has input p-aminohippurate; part of cellular detoxification) PMID:20924140; IDA PMID:9632645; IDA PMID:9830022; 3 more
- Slc22a6 (solute carrier family 22 member 6): acts upstream of or within, IDA PMID:15068970 | involved in, IEA; IBA; ISO
- Slc29a4 (solute carrier family 29 member 4): involved in, IDA PMID:21538354; IEA; ISO
- Slc31a1 (solute carrier family 31 member 1): involved in, IDA PMID:23123662
- Slc44a1 (solute carrier family 44 member 1): involved in, IMP (occurs in brain) PMID:19519661; IEA; IBA; ISO
- Slc44a2 (solute carrier family 44 member 2): involved in, IEA; IBA; ISO
- Slc47a1 (solute carrier family 47 member 1): involved in, IDA PMID:16928787; IDA PMID:19004926; IEA; IBA; 1 more
- Slc4a4 (solute carrier family 4 member 4): involved in, IBA; ISO
- Slco1a1 (solute carrier organic anion transporter family, member 1a1): involved in, IEP PMID:12006354; IDA PMID:12751626; IEA
- Slco1a5 (solute carrier organic anion transporter family, member 1A5): involved in, IDA PMID:12751626; IEA
- Slco1b2 (solute carrier organic anion transporter family member 1B2): involved in, IDA PMID:10838093; IEA
- Slco4c1 (solute carrier organic anion transporter family, member 4C1): involved in, IDA PMID:14993604; IEA
- Slco6c1 (solute carrier organic anion transporter family, member 6c1): involved in, IDA PMID:12677006; IEA
- Trpm4 (transient receptor potential cation channel, subfamily M, member 4): involved in, IEA; ISS; ISO

Genes annotated directly: involved in, IBA (21):
Abcg4, Slc4a11, Slc35a3, Mfsd2b, Slc35a4, Slc35e1, Abcg5, Slc35e4, Mfsd2a, Slc4a9, Slc35a5, Abcg8, Slc4a8, Slc4a5, Slc4a2, Slc4a3, Slc4a1, Slc4a10, Slc4a7, Slc35d3, Atp13a1

Genes annotated directly: involved in, IEA (478):
AABR07051831.1, Abca1, Abca12, Abca13, Abca14, Abca15, Abca16, Abca17, Abca3, Abca4, Abca5, Abca6, Abca7, Abca8, Abca8a, Abca9, Abcb10, Abcb1b, Abcb4, Abcd1, Abcd2, Abcd3, Abcd4, Abcg1, Abcg3,
Abcg3l1, Abcg3l2, Abcg3l4, Aqp1, Aqp10, Aqp11, Aqp12a, Aqp2, Aqp3, Aqp4, Aqp5, Aqp6, Aqp7, Aqp8, Aqp9, Atp13a3, Bcl2, Bcl2a1, Bcl2l1, Bcl2l10, Bcl2l2, Bcl6b, Best1, Bok, C5,
C6, C7, C8a, C8b, C8g, C9, Cacna1a, Cacna1b, Cacna1c, Cacna1d, Cacna1e, Cacna1f, Cacna1g, Cacna1i, Cacna1s, Calhm1, Calhm3, Calhm6, Catsper1, Catsper2, Catsper3, Catsper4, Cdh17, Cftr, Clcn1,
Clcn2, Clcn3, Clcn4, Clcn5, Clcn6, Clcn7, Clcnka, Clcnkb, Cnga1, Cnga2, Cnga3, Cnga4, Cngb1, Cngb3, Cnnm1, Cnnm3, Cyb561, Cyb561a3, Cyb561d1, Cyb561d2, Cybrd1, Flvcr1, Flvcr2, Gja10, Gja3,
Gja4, Gja5, Gja6, Gja8, Gjb1, Gjb3, Gjb4, Gjb5, Gjc1, Gjc2, Gjd2, Gjd3, Gjd4, Gje1, Gpr155, Gsdma, Gsdmc, Gsdmd, Gsdme, Hcn1, Hcn2, Hcn3, Hcn4, Hvcn1, Itpr1,
Itpr2, Itpr3, Kcna1, Kcna10, Kcna2, Kcna3, Kcna4, Kcna5, Kcna6, Kcna7, Kcnab1, Kcnb1, Kcnb2, Kcnc1, Kcnc2, Kcnc3, Kcnc4, Kcnd1, Kcnd2, Kcnd3, Kcnf1, Kcng1, Kcng2, Kcng3, Kcng4,
Kcnh1, Kcnh2, Kcnh3, Kcnh4, Kcnh5, Kcnh6, Kcnh7, Kcnh8, Kcnma1, Kcnq1, Kcnq2, Kcnq3, Kcnq4, Kcnq5, Kcns1, Kcns2, Kcns3, Kcnu1, Kcnv1, Kcnv2, LOC120094289, LOC134480646, LOC134485876, Lrp6, Lrrc8c,
Lrrc8d, Mcl1, Mfsd1, Mfsd4b2, Mfsd4b3, Mfsd8, Mip, Mpeg1, Mpv17, Nalcn, Oca2, Panx2, Panx3, Ralbp1l1, Ralbp1l3, Ryr1, Ryr2, Ryr3, Scn10a, Scn11a, Scn1a, Scn2a, Scn3a, Scn4a, Scn5a,
Scn7a, Scn8a, Scn9a, Sfxn1, Sfxn2, Sfxn3, Sfxn4, Sfxn5, Slc12a1, Slc12a2, Slc12a3, Slc12a4, Slc12a5, Slc12a6, Slc12a7, Slc12a8, Slc12a9, Slc13a1, Slc13a2, Slc13a3, Slc13a4, Slc15a1, Slc15a2, Slc15a3, Slc15a4,
Slc16a1, Slc16a10, Slc16a11, Slc16a12, Slc16a13, Slc16a14, Slc16a2, Slc16a3, Slc16a4, Slc16a5, Slc16a6, Slc16a7, Slc16a8, Slc16a9, Slc17a1, Slc17a2, Slc17a4, Slc17a5, Slc17a6, Slc17a7, Slc17a8, Slc17a9, Slc18a1, Slc18a2, Slc18a3,
Slc18b1, Slc19a2, Slc22a13, Slc22a13l1, Slc22a14, Slc22a15, Slc22a17, Slc22a18, Slc22a21, Slc22a23, Slc22a4, Slc22a5, Slc22a7, Slc23a1, Slc23a2, Slc23a3, Slc23a4, Slc24a1, Slc24a2, Slc24a3, Slc24a4, Slc24a5, Slc25a1, Slc25a10, Slc25a11,
Slc25a12, Slc25a13, Slc25a14, Slc25a16, Slc25a17, Slc25a18, Slc25a19, Slc25a19l1, Slc25a22, Slc25a23, Slc25a24, Slc25a25, Slc25a26, Slc25a29, Slc25a30, Slc25a31, Slc25a32, Slc25a36, Slc25a36l1, Slc25a38, Slc25a4, Slc25a40, Slc25a41, Slc25a42, Slc25a43,
Slc25a44, Slc25a45, Slc25a47, Slc25a48, Slc25a5, Slc25a54, Slc25a5l1, Slc26a1, Slc26a10, Slc26a11, Slc26a2, Slc26a3, Slc26a4, Slc26a5, Slc26a6, Slc26a7, Slc26a8, Slc26a9, Slc2a1, Slc2a10, Slc2a12, Slc2a2, Slc2a3, Slc2a4, Slc2a5,
Slc2a6, Slc2a7, Slc2a8, Slc2a9, Slc30a1, Slc30a10, Slc30a2, Slc30a3, Slc30a4, Slc30a5, Slc30a6, Slc30a7, Slc30a8, Slc30a9, Slc32a1, Slc33a2, Slc35b1, Slc35b4, Slc35f1, Slc35f2, Slc35f6, Slc36a4, Slc37a1, Slc37a2, Slc37a3,
Slc37a4, Slc39a1, Slc39a10, Slc39a11, Slc39a12, Slc39a13, Slc39a2, Slc39a3, Slc39a4, Slc39a5, Slc39a6, Slc39a7, Slc39a8, Slc39a9, Slc40a1, Slc43a1, Slc43a2, Slc43a3, Slc44a4, Slc44a5, Slc45a1, Slc45a2, Slc45a3, Slc46a3, Slc49a3,
Slc49a4, Slc51a, Slc51b, Slc5a1, Slc5a10, Slc5a11, Slc5a12, Slc5a1l1, Slc5a2, Slc5a3, Slc5a4, Slc5a4b, Slc5a5, Slc5a6, Slc5a7, Slc5a8, Slc5a9, Slc60a1, Slc60a2a, Slc60a2b, Slc67a2, Slc71a1, Slc71a2, Slc75a1, Slc7a1,
Slc7a10, Slc7a11, Slc7a12, Slc7a12l1, Slc7a13, Slc7a14, Slc7a15, Slc7a2, Slc7a3, Slc7a3l1, Slc7a4, Slc7a5, Slc7a6, Slc7a7, Slc7a8, Slc7a9, Slc8a1, Slc8a2, Slc8a3, Slc8b1, Slc9a1, Slc9a2, Slc9a3, Slc9a4, Slc9a5,
Slc9a6, Slc9a7, Slc9a8, Slc9a9, Slc9b1, Slc9b2, Slc9c1, Slc9c2, Slc9d1, Slco1a4, Slco1a6, Slco1a8, Slco2a1, Slco4a1, Slco5a1, Slco6b1, Slco6d1, Spns1, Spns2, Spns3, Sv2a, Sv2b, Sv2c, Svop, Svopl,
Tmem14c, Tmem14cl1, Tmem184a, Tmem184b, Tmem184c, Tmem266, Tomm40, Tomm40l, Tpcn1, Tpcn2, Tpte2, Trpa1, Trpc4, Trpc5, Trpm1, Trpm2, Trpm3, Trpv1, Trpv2, Trpv4, Trpv5, Trpv6, Ucp1, Ucp2, Ucp3,
Vdac1, Vdac2, Vdac3

Genes annotated directly: involved in, IEA; IBA (27):
Abcb6 Abcb7 Abcb8 Abcb9 Abcc10 Abcc12 Abcc4 Abcc5 Abcc6 Abcc8 Slc13a5 Slc15a5 Slc22a12 Slc22a20 Slc22a22 Slc22a25 Slc22a28 Slc22a30 Slc22a8 Slc2a13 Slc35b2 Slc35b3 Slc44a3 Slc46a1 Slc46a2
Tap1 Tap2

Genes annotated directly: involved in, IEA; ISO (8):
- Slco1c1 (solute carrier organic anion transporter family, member 1c1)
- Slco3a1 (solute carrier organic anion transporter family, member 3a1)
- Cacna1h (calcium voltage-gated channel subunit alpha1 H)
- Slco2b1 (solute carrier organic anion transporter family, member 2b1)
- Slc39a14 (solute carrier family 39 member 14)
- Slc17a3 (solute carrier family 17 member 3)
- Pkd2l1 (polycystin 2 like 1, transient receptor potential cation channel)
- Slc47a2 (solute carrier family 47 member 2)

Genes annotated directly: acts upstream of or within, ISO (4):
Ank1, Iftap, Large1, Tmem38a

Genes annotated directly: involved in, ISO (8):
- Gjb6 (gap junction protein, beta 6)
- Atp8b1 (ATPase phospholipid transporting 8B1)
- Gjb2 (gap junction protein, beta 2)
- Htr3b (5-hydroxytryptamine receptor 3B)
- Ralbp1 (ralA binding protein 1)
- Atp1b1 (ATPase Na+/K+ transporting subunit beta 1)
- Fxyd2 (FXYD domain-containing ion transport regulator 2)
- Htr3a (5-hydroxytryptamine receptor 3A)

Shown not to apply (1):
- Atp1b4 (ATPase Na+/K+ transporting family member beta 4): involved in, ISS; ISO

Complexes and other annotated entities (1):
- Inward rectifying potassium channel complex, Kir6.2-SUR2A: involved in, IMP (has input rubidium(1+)) PMID:28842488
